Organism: Mus musculus
Source: Mouse Genome Informatics, Mammalian Phenotype annotations of single-gene genotypes

Genes whose perturbation gives this phenotype (25):
- Arid1a (AT-rich interaction domain 1A): Arid1a<m1Mag>/Arid1a<m1Mag> PMID:23129809
- Csnk2a1 (casein kinase 2, alpha 1 polypeptide): Csnk2a1<tm1Dcs>/Csnk2a1<tm1Dcs> PMID:17954558
- Cxadr (coxsackie virus and adenovirus receptor): Cxadr<tm2Know>/Cxadr<tm2Know> PMID:18636119
- Dennd1a (DENN domain containing 1A): Dennd1a<em1Jgfu>/Dennd1a<em1Jgfu> PMID:30884041
- Egfl7 (EGF-like domain 7): Egfl7<Gt(OST80956)Lex>/Egfl7<Gt(OST80956)Lex> PMID:17626061
- Elp1 (elongator complex protein 1): Elp1<tm1Id>/Elp1<tm1Id> PMID:22046433; Elp1<tm1.1Id>/Elp1<tm1.1Id> PMID:22046433
- Eng (endoglin): Eng<tm1Mle>/Eng<tm1Mle> PMID:10562296
- Etv2 (ets variant 2): Etv2<Gt(141.1H7)Cmhd>/Etv2<Gt(141.1H7)Cmhd> PMID:19129488
- F2r (coagulation factor II thrombin receptor): F2r<tm1Ajc>/F2r<tm1Ajc> PMID:8632823
- Fhod3 (formin homology 2 domain containing 3): Fhod3<tm1Hsum>/Fhod3<tm1Hsum> PMID:23213483
- Foxo1 (forkhead box O1): Foxo1<tm1.1Dac>/Foxo1<tm1.1Dac> PMID:22055502
- Hsp90ab1 (heat shock protein 90 alpha (cytosolic), class B member 1): Hsp90ab1<Gt(pGT1.8geo)1Pgr>/Hsp90ab1<Gt(pGT1.8geo)1Pgr> PMID:10654595
- Kat7 (K(lysine) acetyltransferase 7): Kat7<tm1.2Avo>/Kat7<tm1.2Avo> PMID:21149574
- Mecr (mitochondrial trans-2-enoyl-CoA reductase): Mecr<tm1.1(fabI)Akast>/Mecr<tm1.1(fabI)Akast> PMID:28369354
- Pinx1 (PIN2/TERF1 interacting, telomerase inhibitor 1): Pinx1<tm1.1Kplu>/Pinx1<tm1.1Kplu> PMID:21436583
- Ptk2 (PTK2 protein tyrosine kinase 2): Ptk2<tm1.1Itl>/Ptk2<tm1.1Itl> PMID:20442405
- Ryr2 (ryanodine receptor 2, cardiac): Ryr2<tm2.1Wex>/Ryr2<tm2.1Wex> PMID:21098440
- Slc8a1 (solute carrier family 8 (sodium/calcium exchanger), member 1): Slc8a1<tm1Sjc>/Slc8a1<tm1Sjc> PMID:11344090; Slc8a1<tm1Yin>/Slc8a1<tm1Yin> PMID:10967099; Slc8a1<m51207Hubr>/Slc8a1<m51207Hubr> PMID:21302256
- Sp4 (trans-acting transcription factor 4): Sp4<tm1Krc>/Sp4<tm1Krc> PMID:11007485
- Tmed2 (transmembrane p24 trafficking protein 2): Tmed2<99J>/Tmed2<99J> PMID:20178780
- Tmod1 (tropomodulin 1): Tmod1<tm1Vmf>/Tmod1<tm1Vmf> PMID:14657235
- Tnnt2 (troponin T2, cardiac): Tnnt2<tm1Mmto>/Tnnt2<tm1Mmto> PMID:18671960
- Tpm1 (tropomyosin 1, alpha): Tpm1<em1Clo>/Tpm1<+> PMID:35243414
- Ttn (titin): Ttn<tm1Brge>/Ttn<tm1Brge> PMID:19406126
- Wasl (WASP like actin nucleation promoting factor): Wasl<tm1Sbs>/Wasl<tm1Sbs> PMID:11584271

Phenotype: absent heartbeat
lack of a spontaneously beating heart (usually due to defects in the calcium delivery mechanism or loss of a functional contractile apparatus)
Identifier: MP:0004086
Synonyms: asystole
Parent terms: is a abnormal heartbeat
